microRNA set: GO0070888 e box binding
Species: Homo sapiens
Database: miEAA, miRWalk GO mature

microRNAs (68):
hsa-miR-145-5p, hsa-miR-142-3p, hsa-miR-429, hsa-miR-449c-5p, hsa-miR-223-3p, hsa-let-7e-5p, hsa-miR-135a-5p, hsa-miR-34b-5p, hsa-miR-484, hsa-miR-373-3p, hsa-miR-378a-3p, hsa-miR-19b-3p, hsa-miR-1-3p, hsa-miR-200c-3p, hsa-miR-130b-3p, hsa-let-7f-5p, hsa-miR-324-5p, hsa-miR-454-3p, hsa-miR-24-3p, hsa-miR-34b-3p, hsa-miR-21-5p, hsa-miR-200a-3p, hsa-miR-34c-5p, hsa-miR-615-3p, hsa-miR-204-5p,
hsa-miR-28-5p, hsa-miR-141-3p, hsa-miR-214-3p, hsa-miR-181a-5p, hsa-miR-331-3p, hsa-miR-16-5p, hsa-let-7g-5p, hsa-miR-98-5p, hsa-miR-124-3p, hsa-miR-877-5p, hsa-miR-335-5p, hsa-miR-182-5p, hsa-miR-375-3p, hsa-miR-148b-3p, hsa-miR-744-5p, hsa-miR-200b-3p, hsa-miR-34a-5p, hsa-miR-30a-5p, hsa-miR-186-5p, hsa-miR-342-3p, hsa-miR-9-5p, hsa-miR-155-5p, hsa-let-7c, hsa-let-7b-5p, hsa-miR-320b,
hsa-miR-1224-3p, hsa-miR-106b-5p, hsa-miR-26b-5p, hsa-miR-17-5p, hsa-miR-20a-5p, hsa-miR-150-5p, hsa-miR-451a, hsa-miR-941, hsa-miR-205-5p, hsa-miR-92a-3p, hsa-miR-423-5p, hsa-miR-320a-3p, hsa-miR-132-3p, hsa-miR-101-3p, hsa-miR-211-5p, hsa-let-7a-5p, hsa-miR-26a-5p, hsa-let-7c-5p
